Cell type: Pericyte, eye
Species: Homo sapiens
Database: Human Reference Atlas ASCT+B tables
Located in: vasculature
Organ: eye
References: https://doi.org/10.1016/j.cell.2019.01.004

Gene markers (5):
- COL4A1 (collagen type IV alpha 1 chain)
- KCNJ8 (potassium inwardly rectifying channel subfamily J member 8)
- MGP (matrix Gla protein)
- MYL9 (myosin light chain 9)
- RGC5
